# Formation of the Early Elongation Complex

Organism: Homo sapiens
Source: Harmonizome dataset Reactome Pathways 2014
Set type: pathway

Genes (32):
- NELFB (negative elongation factor complex member B)
- POLR2G (RNA polymerase II subunit G)
- NELFA (negative elongation factor complex member A)
- POLR2L (RNA polymerase II, I and III subunit L)
- GTF2H3 (general transcription factor IIH subunit 3)
- POLR2H (RNA polymerase II, I and III subunit H)
- NCBP1 (nuclear cap binding protein subunit 1)
- CCNH (cyclin H)
- POLR2B (RNA polymerase II subunit B)
- GTF2F1 (general transcription factor IIF subunit 1)
- GTF2H2 (general transcription factor IIH subunit 2)
- SUPT4H1 (SPT4 homolog, DSIF elongation factor subunit)
- CDK7 (cyclin dependent kinase 7)
- GTF2H1 (general transcription factor IIH subunit 1)
- POLR2J (RNA polymerase II subunit J)
- POLR2F (RNA polymerase II, I and III subunit F)
- CTDP1 (CTD phosphatase 1)
- POLR2A (RNA polymerase II subunit A)
- ERCC3 (ERCC excision repair 3, TFIIH core complex helicase subunit)
- NELFCD (negative elongation factor complex member C/D)
- POLR2K (RNA polymerase II, I and III subunit K)
- NCBP2 (nuclear cap binding protein subunit 2)
- MNAT1 (MNAT1 component of CDK activating kinase)
- POLR2E (RNA polymerase II, I and III subunit E)
- GTF2F2 (general transcription factor IIF subunit 2)
- NELFE (negative elongation factor complex member E)
- GTF2H4 (general transcription factor IIH subunit 4)
- POLR2C (RNA polymerase II subunit C)
- POLR2D (RNA polymerase II subunit D)
- POLR2I (RNA polymerase II subunit I)
- SUPT5H (SPT5 homolog, DSIF elongation factor subunit)
- ERCC2 (ERCC excision repair 2, TFIIH core complex helicase subunit)

Link: http://www.reactome.org/PathwayBrowser/#/R-HSA-113418
